SYNJ2-IT1
Homo sapiens, Enrichr library lncHUB lncRNA Co-Expression

Set type: genes whose expression correlates most with the named gene across public RNA-seq samples
Resource: https://amp.pharm.mssm.edu/lnchub/

Genes (100):
HMBOX1, ETDC, NKTR, TAS2R46, GPR52, PBOV1, DIP2C-AS1, KMT2A, EBLN2, INO80D, GABRR2, ZNF816-ZNF321P, ZNF587B, AGO3, LCOR, ELK4, CDR1, TNRC6B, KCNRG, ARID1B, OR1L6, USF3, TYW5, OCLM, SPDYE21,
RBM15, POU2F1, ATAD2B, CD160, ZNF562, BIRC6, ANKRD61, BTBD18, GCNT7, TMPPE, OR2D3, GDAP2, TAS2R31, SLC60A2, ZNF808, GJA9, OR52H1, CATSPER2, ANKRD36, HELZ, GPR18, KANSL1, ARL17A, ZNF460, PHC3,
SMG1, NUTM2G, PROP1, OR11H1, TAS2R13, ZNF782, SPDYE2B, SPIN2A, TAS2R19, OR11H12, ATXN3, C5orf63, SPDYE8, TAS2R3, ZNF26, RC3H1, WDR27, ANKMY1, OR2D2, UBN2, ZNF814, OR5P2, TSSK4, TAS2R4, POU5F2,
TAS2R30, ZNF81, SPDYE6, OR52B6, ARID2, TAS2R50, SPATA31G1, ZNF91, LRRC37A, NFAT5, SPDYE16, SPDYE5, SHPRH, KMT2C, KMT2E, TAS2R39, ZNF852, ADAM20, MYSM1, SPDYE9, SPDYE2, SPDYE1, PRSS48, NPIPB5, ANKRD36B
